Organism: Homo sapiens
Source: Harmonizome dataset GO Biological Process Annotations 2015
Set type: biological process

Genes (16):
- FAS (Fas cell surface death receptor)
- LIG4 (DNA ligase 4)
- NFATC3 (nuclear factor of activated T cells 3)
- CEBPA (CCAAT enhancer binding protein alpha)
- TPH2 (tryptophan hydroxylase 2)
- CALR (calreticulin)
- FABP4 (fatty acid binding protein 4)
- SHH (sonic hedgehog signaling molecule)
- CDKN1B (cyclin dependent kinase inhibitor 1B)
- ID2 (inhibitor of DNA binding 2)
- XRCC4 (X-ray repair cross complementing 4)
- MYOG (myogenin)
- NFATC4 (nuclear factor of activated T cells 4)
- PPARG (peroxisome proliferator activated receptor gamma)
- GSK3A (glycogen synthase kinase 3 alpha)
- CDH1 (cadherin 1)

Gene list: cellular response to lithium ion
Any process that results in a change in state or activity of a cell (in terms of movement, secretion, enzyme production, gene expression, etc.) as a result of a lithium (Li+) ion stimulus. (Gene Ontology, GO_0071285)
Link: http://amigo.geneontology.org/amigo/term/GO:0071285
